Organism: Homo sapiens
Source: Enrichr library lncHUB lncRNA Co-Expression
Set type: genes whose expression correlates most with the named gene across public RNA-seq samples
Resource: https://amp.pharm.mssm.edu/lnchub/

Genes (100):
- LIX1L (limb and CNS expressed 1 like)
- RASL12 (RAS like family 12)
- SNTA1 (syntrophin alpha 1)
- PDE7B (phosphodiesterase 7B)
- SPART (spartin)
- HHIP (hedgehog interacting protein)
- AIF1L (allograft inflammatory factor 1 like)
- PRKD1 (protein kinase D1)
- PALM (paralemmin)
- FAM13C (family with sequence similarity 13 member C)
- FAM168B (family with sequence similarity 168 member B)
- PRKN (parkin RBR E3 ubiquitin protein ligase)
- BBS2 (Bardet-Biedl syndrome 2)
- PINK1 (PTEN induced kinase 1)
- PHYHIPL (phytanoyl-CoA 2-hydroxylase interacting protein like)
- POU6F1 (POU class 6 homeobox 1)
- BNC2 (basonuclin zinc finger protein 2)
- PLD5 (phospholipase D family member 5)
- RNF112 (ring finger protein 112)
- CDIP1 (cell death inducing p53 target 1)
- MFF (mitochondrial fission factor)
- ADD1 (adducin 1)
- UROD (uroporphyrinogen decarboxylase)
- NUDT6 (nudix hydrolase 6)
- TLCD5 (TLC domain containing 5)
- HTR3C (5-hydroxytryptamine receptor 3C)
- FAM229B (family with sequence similarity 229 member B)
- EPM2A (EPM2A glucan phosphatase, laforin)
- MED9 (mediator complex subunit 9)
- CFL2 (cofilin 2)
- CNRIP1 (cannabinoid receptor interacting protein 1)
- EID2B (EP300 interacting inhibitor of differentiation 2B)
- TRIM23 (tripartite motif containing 23)
- TRPC1 (transient receptor potential cation channel subfamily C member 1)
- ZDHHC15 (zDHHC palmitoyltransferase 15)
- TGFB3 (transforming growth factor beta 3)
- GLIS2 (GLIS family zinc finger 2)
- DUSP19 (dual specificity phosphatase 19)
- DMAC2L (distal membrane arm assembly component 2 like)
- SAMD14 (sterile alpha motif domain containing 14)
- IGIP (IgA inducing protein)
- PTCH2 (patched 2)
- CDKL3 (cyclin dependent kinase like 3)
- C3orf18 (chromosome 3 open reading frame 18)
- UCK1 (uridine-cytidine kinase 1)
- THRA (thyroid hormone receptor alpha)
- PTGDS (prostaglandin D2 synthase)
- JPH2 (junctophilin 2)
- ZBTB47 (zinc finger and BTB domain containing 47)
- C1QTNF1 (C1q and TNF related 1)
- IQCJ-SCHIP1 (IQCJ-SCHIP1 readthrough)
- ZHX3 (zinc fingers and homeoboxes 3)
- EID1 (EP300 interacting inhibitor of differentiation 1)
- RAB9B (RAB9B, member RAS oncogene family)
- F10 (coagulation factor X)
- DIP2C (DIP2 acetate--CoA ligase C (putative))
- EDIL3 (EGF like and discoidin domains 3)
- LYPLAL1 (lysophospholipase like 1)
- ULK2 (unc-51 like autophagy activating kinase 2)
- MOCS2 (molybdenum cofactor synthesis 2)
- MICU3 (mitochondrial calcium uptake 3)
- DNAJC18 (DnaJ heat shock protein family (Hsp40) member C18)
- COX7A1 (cytochrome c oxidase subunit 7A1)
- NECAB2 (N-terminal EF-hand calcium binding protein 2)
- TGFB2 (transforming growth factor beta 2)
- HABP4 (hyaluronan binding protein 4)
- SMTNL2 (smoothelin like 2)
- FERMT2 (FERM domain containing kindlin 2)
- CTIF (cap binding complex dependent translation initiation factor)
- PLPP7 (phospholipid phosphatase 7 (inactive))
- POMGNT2 (protein O-linked mannose N-acetylglucosaminyltransferase 2 (beta 1,4-))
- GNAZ (G protein subunit alpha z)
- MTFR1L (mitochondrial fission regulator 1 like)
- BRD3OS (BRD3 opposite strand)
- ZFP2 (ZFP2 zinc finger protein)
- TNNI3K (TNNI3 interacting kinase)
- LYRM9 (LYR motif containing 9)
- LIFR (LIF receptor subunit alpha)
- PLCL1 (phospholipase C like 1 (inactive))
- CYFIP2 (cytoplasmic FMR1 interacting protein 2)
- DACT3 (dishevelled binding antagonist of beta catenin 3)
- PFKM (phosphofructokinase, muscle)
- NT5M (5',3'-nucleotidase, mitochondrial)
- ATPAF1 (ATP synthase mitochondrial F1 complex assembly factor 1)
- ARHGAP24 (Rho GTPase activating protein 24)
- RGS21 (regulator of G protein signaling 21)
- SCHIP1 (schwannomin interacting protein 1)
- HTR3E (5-hydroxytryptamine receptor 3E)
- FGF2 (fibroblast growth factor 2)
- NACC2 (NACC family member 2)
- NXNL1 (nucleoredoxin like 1)
- PARD3B (par-3 family cell polarity regulator beta)
- ZNF25 (zinc finger protein 25)
- RANBP3L (RAN binding protein 3 like)
- RUSC2 (RUN and SH3 domain containing 2)
- CD99L2 (CD99 molecule like 2)
- MEIS2 (Meis homeobox 2)
- PLAC9 (placenta associated 9)
- CDKL1 (cyclin dependent kinase like 1)
- PNMA1 (PNMA family member 1)

Gene list: LINC01710
